Disease: autistic disorder
Species: Xenopus tropicalis
Database: Alliance of Genome Resources disease annotations
Description: An autism spectrum disorder that is characterized by symptoms across all three symptom domains (communication, social, restricted repetitive interests and behaviors), delayed language development, and symptom onset prior to age 3 years.
Identifier: DOID:12849
Synonyms: autism; AUTISM WITH OR WITHOUT SEIZURES; autistic behavior; AUTISTIC DISORDER OF CHILDHOOD ONSET; autistic disorders; childhood autism
Parent terms: is a autism spectrum disorder
Child terms with annotated genes: adenylosuccinase lyase deficiency (1); Timothy syndrome (3); macrocephaly-autism syndrome (1); chromosome 16p11.2 deletion syndrome, 593-kb (31); branched-chain keto acid dehydrogenase kinase deficiency (1); intellectual disability-severe speech delay-mild dysmorphism syndrome (1)
Evidence codes: IEA electronic annotation

Associated genes (52):
- ank2 (ankyrin 2, neuronal): implicated via orthology, IEA based on Ank2 (Mmu)
- glo1 (glyoxalase 1): implicated via orthology, IEA based on GLO1 (Hsa)
- nova2 (neuro-oncological ventral antigen 2): implicated via orthology, IEA based on NOVA2 (Hsa)
- nlgn4x (neuroligin 4 X-linked): implicated via orthology, IEA based on NLGN4X (Hsa)
- vamp2 (vesicle associated membrane protein 2): implicated via orthology, IEA based on VAMP2 (Hsa)
- pecam1 (platelet and endothelial cell adhesion molecule 1): marker via orthology, IEA based on PECAM1 (Hsa)
- hspd1 (heat shock protein family D (Hsp60) member 1): implicated via orthology, IEA based on HSPD1 (Hsa)
- nlgn1 (neuroligin 1): implicated via orthology, IEA based on NLGN1 (Hsa)
- grn (granulin): marker via orthology, IEA based on GRN (Hsa)
- reln (reelin): marker via orthology, IEA based on RELN (Hsa) | implicated via orthology, IEA based on RELN (Hsa)
- slc25a12 (solute carrier family 25 member 12): implicated via orthology, IEA based on SLC25A12 (Hsa)
- eif4e (eukaryotic translation initiation factor 4E): implicated via orthology, IEA based on EIF4E (Hsa)
- hras (HRas proto-oncogene, GTPase): implicated via orthology, IEA based on HRAS (Hsa)
- dab1 (Dab, reelin signal transducer, homolog 1): marker via orthology, IEA based on DAB1 (Hsa)
- lamb1 (laminin subunit beta 1): implicated via orthology, IEA based on LAMB1 (Hsa)
- kdm4c (lysine (K)-specific demethylase 4C): implicated via orthology, IEA based on KDM4C (Hsa)
- nlgn3 (neuroligin 3): implicated via orthology, IEA based on NLGN3 (Hsa)
- vldlr (very low density lipoprotein receptor): marker via orthology, IEA based on VLDLR (Hsa)
- gstm1 (glutathione S-transferase mu 1): implicated via orthology, IEA based on GSTM1 (Hsa)
- gabrb1 (gamma-aminobutyric acid (GABA) A receptor, beta 1): implicated via orthology, IEA based on GABRB1 (Hsa)
- cntnap2 (contactin associated protein 2): implicated via orthology, IEA based on CNTNAP2 (Hsa)
- met (MET proto-oncogene, receptor tyrosine kinase): implicated via orthology, IEA based on MET (Hsa)
- gabra2 (gamma-aminobutyric acid (GABA) A receptor, alpha 2): implicated via orthology, IEA based on GABRA2 (Hsa)
- mecp2 (methyl-CpG binding protein 2): implicated via orthology, IEA based on MECP2 (Hsa)
- il6 (interleukin 6): marker via orthology, IEA based on IL6 (Hsa)
- gabra5 (gamma-aminobutyric acid (GABA) A receptor, alpha 5): marker via orthology, IEA based on GABRA5 (Hsa)
- foxp2 (forkhead box P2): implicated via orthology, IEA based on FOXP2 (Hsa)
- rapgef4 (Rap guanine nucleotide exchange factor 4): implicated via orthology, IEA based on RAPGEF4 (Hsa)
- ptchd1 (patched domain containing 1): implicated via orthology, IEA based on PTCHD1 (Hsa)
- mtr (5-methyltetrahydrofolate-homocysteine methyltransferase): implicated via orthology, IEA based on MTR (Hsa)
- nf1 (neurofibromin 1): implicated via orthology, IEA based on NF1 (Hsa)
- rpp25 (ribonuclease P and MRP subunit p25): marker via orthology, IEA based on RPP25 (Hsa)
- caprin1 (cell cycle associated protein 1): implicated via orthology, IEA based on CAPRIN1 (Hsa)
- mhc2-dab (major histocompatibility complex, class II, DA beta): implicated via orthology, IEA based on HLA-DRB1 (Hsa)
- c4a (complement C4A (Rodgers blood group)): implicated via orthology, IEA based on C4B (Hsa)
- setdb1 (SET domain bifurcated 1): implicated via orthology, IEA based on SETDB1 (Hsa)
- hoxa1 (homeobox A1): implicated via orthology, IEA based on HOXA1 (Hsa)
- pax6 (paired box 6): implicated via orthology, IEA based on Pax6 (Rno)
- LOC100486148 (gamma-aminobutyric acid receptor subunit rho-2): implicated via orthology, IEA based on GABRR2 (Hsa)
- shank2 (SH3 and multiple ankyrin repeat domains 2): implicated via orthology, IEA based on SHANK2 (Hsa)
- rpl10 (ribosomal protein L10): implicated via orthology, IEA based on RPL10 (Hsa), RPL10 (Sce)
- tph2 (tryptophan hydroxylase 2): implicated via orthology, IEA based on TPH2 (Hsa)
- kcnq3 (potassium voltage-gated channel subfamily Q member 3): implicated via orthology, IEA based on KCNQ3 (Hsa)
- kmt2e (lysine (K)-specific methyltransferase 2E): implicated via orthology, IEA based on KMT2E (Hsa)
- pik3cg (phosphatidylinositol-4,5-bisphosphate 3-kinase catalytic subunit gamma): implicated via orthology, IEA based on PIK3CG (Hsa)
- ntrk2 (neurotrophic receptor tyrosine kinase 2): implicated via orthology, IEA based on NTRK2 (Hsa)
- tmlhe (trimethyllysine hydroxylase, epsilon): implicated via orthology, IEA based on TMLHE (Hsa)
- en2 (engrailed homeobox 2): implicated via orthology, IEA based on EN2 (Hsa)
- tnf (tumor necrosis factor): marker via orthology, IEA based on TNF (Hsa)
- slc6a4 (solute carrier family 6 (neurotransmitter transporter), member 4): implicated via orthology, IEA based on SLC6A4 (Hsa)
- slc9a9 (solute carrier family 9, subfamily A (NHE9, cation proton antiporter 9), member 9): implicated via orthology, IEA based on SLC9A9 (Hsa)
- jarid2 (jumonji and AT-rich interaction domain containing 2): implicated via orthology, IEA based on JARID2 (Hsa)

Further genes annotated to more specific terms (38):
- tnfaip1 (TNF alpha induced protein 1)
- cacna1s (calcium channel, voltage-dependent, L type, alpha 1S subunit)
- tlcd3b (TLC domain containing 3B)
- ypel1 (yippee like 1)
- pten (phosphatase and tensin homolog)
- ypel2 (yippee like 2)
- aldob (aldolase, fructose-bisphosphate B)
- coro1c (coronin 1C)
- ppp4c (protein phosphatase 4 catalytic subunit)
- bckdk (branched chain ketoacid dehydrogenase kinase)
- tbx6 (T-box 6)
- taok2 (TAO kinase 2)
- taok3 (TAO kinase 3)
- tlcd3a (TLC domain containing 3A)
- adsl (adenylosuccinate lyase)
- cacna1f (calcium channel, voltage-dependent, L type, alpha 1F subunit)
- rph3a (rabphilin 3A)
- coro6 (coronin 6)
- taok1 (TAO kinase 1)
- mapk1 (mitogen-activated protein kinase 1)
- atxn2 (ataxin 2)
- rph3al (rabphilin 3A like (without C2 domains))
- atxn2l (ataxin 2-like)
- kif3b (kinesin family member 3B)
- LOC101733641 (coronin-6-like)
- kif3c (kinesin family member 3C)
- kctd10 (potassium channel tetramerization domain containing 10)
- foxp1 (forkhead box P1)
- aldoc (aldolase, fructose-bisphosphate C)
- tufm (Tu translation elongation factor, mitochondrial)
- doc2a (double C2 domain alpha)
- LOC100496364 (coronin-6)
- cdipt (CDP-diacylglycerol--inositol 3-phosphatidyltransferase)
- doc2b (double C2-like domains, beta)
- cacna1c (calcium channel, voltage-dependent, L type, alpha 1C subunit)
- coro1a (coronin, actin binding protein, 1A)
- asph (aspartate beta-hydroxylase)
- aldoa (aldolase, fructose-bisphosphate A)
